# Plekhb2

Organism: Mus musculus
Source: miEAA, NPInter mature

microRNAs (8):
mmu-miR-150-3p, mmu-miR-181a-5p, mmu-miR-181b-5p, mmu-miR-181c-5p, mmu-miR-181d-5p, mmu-miR-543-3p, mmu-miR-709, mmu-miR-873a-5p
